Organism: Homo sapiens
Source: Human Phenotype Ontology gene annotations

Genes with this phenotype in their diseases (7):
- FBN1 (fibrillin 1): Geleophysic dysplasia (ORPHA:2623, frequent)
- LTBP3 (latent transforming growth factor beta binding protein 3): Geleophysic dysplasia (ORPHA:2623, frequent)
- PLD1 (phospholipase D1): cardiac valvular defect, developmental (OMIM:212093, 1/6)
- DAND5 (DAN domain BMP antagonist family member 5): visceral heterotaxy 13 (OMIM:621079, 1/1)
- ADAMTSL2 (ADAMTS like 2): Geleophysic dysplasia (ORPHA:2623, frequent)
- CCNQ (cyclin Q): syndactyly-telecanthus-anogenital and renal malformations syndrome (OMIM:300707, 1/6)
- MED16 (mediator complex subunit 16): Guillouet-Gordon syndrome (OMIM:621220, 1/20)

Phenotype: Valvular pulmonary stenosis
A cardiovascular malformation associated with narrowing of the outflow tract of the right ventricle immediately at the level of the pulmonary valve.
Identifier: HP:0034350
Parent terms: is a Pulmonic stenosis
